Asthma
Homo sapiens, miEAA, MNDR precursor

microRNAs (544):
hsa-let-7a-1, hsa-let-7a-2, hsa-let-7a-3, hsa-let-7b, hsa-let-7c, hsa-let-7d, hsa-let-7e, hsa-let-7f-1, hsa-let-7f-2, hsa-let-7g, hsa-let-7i, hsa-mir-1-1, hsa-mir-1-2, hsa-mir-100, hsa-mir-101-1, hsa-mir-101-2, hsa-mir-103a-1, hsa-mir-103a-2, hsa-mir-103b-1, hsa-mir-103b-2, hsa-mir-105-1, hsa-mir-105-2, hsa-mir-106a, hsa-mir-106b, hsa-mir-107,
hsa-mir-10a, hsa-mir-10b, hsa-mir-1179, hsa-mir-1180, hsa-mir-1181, hsa-mir-1183, hsa-mir-1184-1, hsa-mir-1202, hsa-mir-1207, hsa-mir-122, hsa-mir-1224, hsa-mir-1227, hsa-mir-1228, hsa-mir-1229, hsa-mir-1231, hsa-mir-1233-1, hsa-mir-1233-2, hsa-mir-1234, hsa-mir-1236, hsa-mir-124-1, hsa-mir-124-2, hsa-mir-124-3, hsa-mir-1245a, hsa-mir-1245b, hsa-mir-1246,
hsa-mir-1247, hsa-mir-1249, hsa-mir-1256, hsa-mir-1258, hsa-mir-125a, hsa-mir-125b-1, hsa-mir-125b-2, hsa-mir-126, hsa-mir-1260a, hsa-mir-1266, hsa-mir-127, hsa-mir-1271, hsa-mir-1273c, hsa-mir-1275, hsa-mir-128-1, hsa-mir-128-2, hsa-mir-1285-1, hsa-mir-1285-2, hsa-mir-1286, hsa-mir-1287, hsa-mir-129-1, hsa-mir-129-2, hsa-mir-1290, hsa-mir-1293, hsa-mir-1296,
hsa-mir-1297, hsa-mir-1299, hsa-mir-1301, hsa-mir-1302-1, hsa-mir-1302-2, hsa-mir-1302-3, hsa-mir-1302-4, hsa-mir-1302-5, hsa-mir-1302-6, hsa-mir-1302-7, hsa-mir-1302-8, hsa-mir-1303, hsa-mir-1305, hsa-mir-130a, hsa-mir-130b, hsa-mir-132, hsa-mir-1322, hsa-mir-1323, hsa-mir-133a-1, hsa-mir-133a-2, hsa-mir-134, hsa-mir-135a-1, hsa-mir-135a-2, hsa-mir-135b, hsa-mir-136,
hsa-mir-138-1, hsa-mir-138-2, hsa-mir-139, hsa-mir-140, hsa-mir-141, hsa-mir-142, hsa-mir-143, hsa-mir-144, hsa-mir-145, hsa-mir-1469, hsa-mir-146a, hsa-mir-146b, hsa-mir-1471, hsa-mir-147b, hsa-mir-148a, hsa-mir-148b, hsa-mir-149, hsa-mir-150, hsa-mir-151a, hsa-mir-151b, hsa-mir-152, hsa-mir-153-1, hsa-mir-153-2, hsa-mir-154, hsa-mir-155,
hsa-mir-15a, hsa-mir-15b, hsa-mir-16-1, hsa-mir-16-2, hsa-mir-17, hsa-mir-181a-1, hsa-mir-181a-2, hsa-mir-181b-1, hsa-mir-181b-2, hsa-mir-181c, hsa-mir-181d, hsa-mir-182, hsa-mir-1827, hsa-mir-183, hsa-mir-184, hsa-mir-185, hsa-mir-186, hsa-mir-187, hsa-mir-188, hsa-mir-18a, hsa-mir-18b, hsa-mir-1909, hsa-mir-190a, hsa-mir-190b, hsa-mir-191,
hsa-mir-1915, hsa-mir-192, hsa-mir-193a, hsa-mir-193b, hsa-mir-194-1, hsa-mir-194-2, hsa-mir-195, hsa-mir-196a-1, hsa-mir-196a-2, hsa-mir-196b, hsa-mir-197, hsa-mir-1972-1, hsa-mir-199a-1, hsa-mir-199a-2, hsa-mir-199b, hsa-mir-19a, hsa-mir-19b-1, hsa-mir-19b-2, hsa-mir-200a, hsa-mir-200b, hsa-mir-200c, hsa-mir-202, hsa-mir-203a, hsa-mir-204, hsa-mir-205,
hsa-mir-206, hsa-mir-208a, hsa-mir-208b, hsa-mir-20a, hsa-mir-20b, hsa-mir-21, hsa-mir-210, hsa-mir-211, hsa-mir-2110, hsa-mir-212, hsa-mir-214, hsa-mir-215, hsa-mir-216a, hsa-mir-216b, hsa-mir-217, hsa-mir-218-1, hsa-mir-218-2, hsa-mir-22, hsa-mir-221, hsa-mir-222, hsa-mir-223, hsa-mir-224, hsa-mir-2355, hsa-mir-23a, hsa-mir-23b,
hsa-mir-24-1, hsa-mir-24-2, hsa-mir-25, hsa-mir-26a-1, hsa-mir-26a-2, hsa-mir-26b, hsa-mir-27a, hsa-mir-27b, hsa-mir-28, hsa-mir-2861, hsa-mir-296, hsa-mir-297, hsa-mir-298, hsa-mir-299, hsa-mir-29a, hsa-mir-29b-1, hsa-mir-29b-2, hsa-mir-29c, hsa-mir-300, hsa-mir-301a, hsa-mir-301b, hsa-mir-302a, hsa-mir-302b, hsa-mir-302c, hsa-mir-302d,
hsa-mir-302e, hsa-mir-302f, hsa-mir-30a, hsa-mir-30b, hsa-mir-30c-1, hsa-mir-30c-2, hsa-mir-30d, hsa-mir-30e, hsa-mir-31, hsa-mir-3130-1, hsa-mir-3130-2, hsa-mir-3148, hsa-mir-3151, hsa-mir-3179-1, hsa-mir-3179-2, hsa-mir-3179-3, hsa-mir-3186, hsa-mir-3196, hsa-mir-32, hsa-mir-320a, hsa-mir-320b-1, hsa-mir-320b-2, hsa-mir-320c-1, hsa-mir-320c-2, hsa-mir-320d-1,
hsa-mir-320d-2, hsa-mir-320e, hsa-mir-323a, hsa-mir-323b, hsa-mir-324, hsa-mir-325, hsa-mir-326, hsa-mir-328, hsa-mir-329-1, hsa-mir-329-2, hsa-mir-330, hsa-mir-331, hsa-mir-335, hsa-mir-337, hsa-mir-338, hsa-mir-339, hsa-mir-33a, hsa-mir-33b, hsa-mir-340, hsa-mir-342, hsa-mir-345, hsa-mir-346, hsa-mir-34a, hsa-mir-34b, hsa-mir-34c,
hsa-mir-361, hsa-mir-362, hsa-mir-363, hsa-mir-365a, hsa-mir-365b, hsa-mir-367, hsa-mir-369, hsa-mir-370, hsa-mir-371a, hsa-mir-372, hsa-mir-373, hsa-mir-374a, hsa-mir-374b, hsa-mir-376a-1, hsa-mir-376a-2, hsa-mir-376b, hsa-mir-376c, hsa-mir-377, hsa-mir-378a, hsa-mir-378b, hsa-mir-378c, hsa-mir-378d-1, hsa-mir-378d-2, hsa-mir-378e, hsa-mir-378f,
hsa-mir-378g, hsa-mir-378h, hsa-mir-378i, hsa-mir-379, hsa-mir-381, hsa-mir-382, hsa-mir-383, hsa-mir-384, hsa-mir-3940, hsa-mir-409, hsa-mir-410, hsa-mir-411, hsa-mir-421, hsa-mir-422a, hsa-mir-423, hsa-mir-424, hsa-mir-425, hsa-mir-4257, hsa-mir-429, hsa-mir-4306, hsa-mir-431, hsa-mir-432, hsa-mir-433, hsa-mir-448, hsa-mir-449a,
hsa-mir-449b, hsa-mir-449c, hsa-mir-450a-1, hsa-mir-450a-2, hsa-mir-450b, hsa-mir-451a, hsa-mir-451b, hsa-mir-452, hsa-mir-454, hsa-mir-455, hsa-mir-483, hsa-mir-484, hsa-mir-485, hsa-mir-486-1, hsa-mir-487a, hsa-mir-487b, hsa-mir-488, hsa-mir-489, hsa-mir-490, hsa-mir-491, hsa-mir-492, hsa-mir-493, hsa-mir-494, hsa-mir-495, hsa-mir-497,
hsa-mir-498, hsa-mir-499a, hsa-mir-499b, hsa-mir-500a, hsa-mir-500b, hsa-mir-501, hsa-mir-502, hsa-mir-503, hsa-mir-504, hsa-mir-505, hsa-mir-506, hsa-mir-507, hsa-mir-508, hsa-mir-509-1, hsa-mir-509-2, hsa-mir-509-3, hsa-mir-510, hsa-mir-511, hsa-mir-512-1, hsa-mir-512-2, hsa-mir-513a-1, hsa-mir-513a-2, hsa-mir-513b, hsa-mir-513c, hsa-mir-514a-1,
hsa-mir-514a-2, hsa-mir-514a-3, hsa-mir-515-1, hsa-mir-515-2, hsa-mir-516a-1, hsa-mir-516a-2, hsa-mir-516b-1, hsa-mir-516b-2, hsa-mir-517a, hsa-mir-517c, hsa-mir-518a-1, hsa-mir-518a-2, hsa-mir-518b, hsa-mir-518c, hsa-mir-518e, hsa-mir-518f, hsa-mir-519a-1, hsa-mir-519a-2, hsa-mir-519b, hsa-mir-519c, hsa-mir-519d, hsa-mir-519e, hsa-mir-520a, hsa-mir-520b, hsa-mir-520c,
hsa-mir-520d, hsa-mir-520e, hsa-mir-520f, hsa-mir-520g, hsa-mir-520h, hsa-mir-521-1, hsa-mir-521-2, hsa-mir-522, hsa-mir-523, hsa-mir-524, hsa-mir-525, hsa-mir-526a-1, hsa-mir-526a-2, hsa-mir-526b, hsa-mir-527, hsa-mir-532, hsa-mir-539, hsa-mir-542, hsa-mir-544a, hsa-mir-544b, hsa-mir-545, hsa-mir-548a-1, hsa-mir-548a-2, hsa-mir-548a-3, hsa-mir-548b,
hsa-mir-548c, hsa-mir-548d-1, hsa-mir-548d-2, hsa-mir-550a-1, hsa-mir-550a-2, hsa-mir-550a-3, hsa-mir-550b-1, hsa-mir-550b-2, hsa-mir-551a, hsa-mir-552, hsa-mir-557, hsa-mir-561, hsa-mir-564, hsa-mir-567, hsa-mir-569, hsa-mir-570, hsa-mir-571, hsa-mir-572, hsa-mir-574, hsa-mir-575, hsa-mir-577, hsa-mir-582, hsa-mir-583, hsa-mir-584, hsa-mir-589,
hsa-mir-590, hsa-mir-591, hsa-mir-592, hsa-mir-593, hsa-mir-595, hsa-mir-596, hsa-mir-598, hsa-mir-599, hsa-mir-600, hsa-mir-601, hsa-mir-602, hsa-mir-603, hsa-mir-605, hsa-mir-608, hsa-mir-610, hsa-mir-611, hsa-mir-612, hsa-mir-614, hsa-mir-615, hsa-mir-616, hsa-mir-617, hsa-mir-619, hsa-mir-621, hsa-mir-622, hsa-mir-624,
hsa-mir-625, hsa-mir-627, hsa-mir-628, hsa-mir-629, hsa-mir-630, hsa-mir-632, hsa-mir-633, hsa-mir-635, hsa-mir-636, hsa-mir-637, hsa-mir-638, hsa-mir-640, hsa-mir-641, hsa-mir-642a, hsa-mir-642b, hsa-mir-646, hsa-mir-647, hsa-mir-650, hsa-mir-652, hsa-mir-654, hsa-mir-655, hsa-mir-657, hsa-mir-658, hsa-mir-659, hsa-mir-660,
hsa-mir-661, hsa-mir-662, hsa-mir-663a, hsa-mir-663b, hsa-mir-664a, hsa-mir-668, hsa-mir-671, hsa-mir-675, hsa-mir-7-1, hsa-mir-7-2, hsa-mir-7-3, hsa-mir-708, hsa-mir-711, hsa-mir-718, hsa-mir-744, hsa-mir-758, hsa-mir-760, hsa-mir-766, hsa-mir-767, hsa-mir-769, hsa-mir-873, hsa-mir-874, hsa-mir-885, hsa-mir-9-1, hsa-mir-9-2,
hsa-mir-9-3, hsa-mir-922, hsa-mir-92a-1, hsa-mir-92a-2, hsa-mir-92b, hsa-mir-93, hsa-mir-933, hsa-mir-935, hsa-mir-938, hsa-mir-941-1, hsa-mir-941-3, hsa-mir-941-4, hsa-mir-942, hsa-mir-944, hsa-mir-95, hsa-mir-96, hsa-mir-98, hsa-mir-99a, hsa-mir-99b
